Transcription factor: ZNF518B (zinc finger protein 518B)
Species: Homo sapiens
Database: ChEA3 tissue library, cervix
Content: genes co-expressed with the factor in samples of this tissue

Co-expressed genes (300):
ARL4C MAGEE1 MBOAT2 TBX18 STEAP1 ZNF878 FBXL21P INPP4B PRNP CAMK2N1 ELOVL4 EVA1A PTHLH CYGB VSTM2L EMB PCDHAC1 LRRC8C STEAP1B ELK3 FAM3C HMGA2 GRIP1 RPSAP52 TFPI2
FAM3C2P BEX1 RPL7AP28 TRNP1 BNC1 PTBP3 CDC42 MATN3 CDC50B PAK2 DCBLD2 GALNT3 CNTNAP3P2 RBM46 RSPO4 WIF1 APCDD1L PPP1R14C B3GNT5 BNIP3P17 CDH3 KCNQ5 RAB38 EMP1 GJB2
FLRT3 FGF5 XDH BEX2 QRFPR ADGRF4 ZNF732 PALM2AKAP2 GABRA5 ALDH1A3 LAMC2 RIPPLY2 ALCAM RPS26P4 INSYN2B ZBED2 KDF1 ZNF354C ZNF658B MTSS1 ZFP36L1 GPAT2 NAA20 MMP1 ANKRD20A10P
EFNB2 PLPPR5 NETO1 COL22A1 ITGA6 TGFA SERPINB7 RP11-402P6.12 S100A14 ARB2BP CDHR1 ZNF658 OVOL2 ZNF730 FHOD3 SCOC C18orf54 CDS1 ASIC2 CTCFL CASP3 PTPN1 ESX1 PHYHIPL HTR7
LAMA3 SPCS3 ELAVL2 CTSV OR2W3 RP11-478C6.6 ARHGAP29 C1orf116 CPNE3 ARF6 F3 ARL6 FGFBP1 AC087762.1 FLRT2 NTM ETS1 GCNT1 COL17A1 AFAP1L2 THBS1 ZNF879 GYG1P1 GSTP1 PNLIPRP3
ZNF542P CGB8 CAV1 VEGFC MYO1B YWHAZ DCK EPHB2 MYH16 PCDHA11 PRR18 PCDHGC5 C14orf39 SLC26A7 TP63 NHLRC1 BMAL2 SH2D5 CAP1 SORCS3 SLITRK6 SRC MCC HMGA1P1 NKX1-2
MACROH2A2 SLC2A9 LRATD1 CYP24A1 MRPL30P1 SERPINB2 KRT19P1 BCRP4 ITGB6 EDARADD FST RAB22A UAP1 ADAM19 CNTN1 NET1 SLFN13 PFN2 MOB3B IGF2BP2 EIF5A2 SYPL1 PSPC1P2 NKX2-4 PTPN12
EXOC5 AD000091.3 WASF3 LHX1 AJAP1 PCNPP3 ACTR3 PAFAH1B2 DENR CST6 GALNT14 HTR1B HSPE1P3 SERPINB5 GPR19 CRYBG1 FOXD1 RADX GPR87 TMEM125 CPNE4 B3GALNT1 CYP2J2 KLF7 PPP4R4
TMBIM1 ANXA2 P2RY2 SOX9 TMCC3 SFTPD IGFBPL1 NRCAM S100A2 MAJIN CDC42EP5 ACTG1P11 ACTG1P2 GYG1P3 HMGB1 RALB TMEM171 PTPRZ1 ANXA1 KHSRPP1 ARSI SDR42E1 CGB7 ZNF560 PPIAP9
MTMR6 TRAM1L1 RGS20 SELENOT IFT52 STK24P1 ISM2 MRGPRX3 RP11-420K14.3 CAV2 WDFY1 PSMC1P9 ACTBL2 MREG NAA30 PI4K2B BMS1P13 ACTR2 LPAR3 RP11-1365D11.1 PCDHGC3 DKK1 EPCAM CCND2 RP11-163O19.8
GCK CDK15 GS1-44D20.1 RBM11 IRF6 CORO1C MAP4K4 HMGN2P31 LL0XNC01-221F2.2 OSTF1P1 BNIP3P4 GPR150 RP11-83M16.3 IGKV1OR-2 PCDHB6 KRT6A SQOR EHF HSD17B3 KPNA3 TSPAN1 GOLT1A NPBWR1 ITCH XIRP2
RAP1GDS1 MDFI ZNF625-ZNF20 CDH1 RP11-1070B7.2 PAQR9 SPIN1 HAS2 EEF1A1P1 CTC-454I21.3 BTBD7 DUX4L34 PRKCQ RMI1 AC079776.4 SLC66A1LP BLCAP CGGBP1 FKBP1A CCDC8 NAA50 MANEA BMS1P15 ARRDC4 QKI
